# ZNF611 (zinc finger protein 611)

Organism: Homo sapiens
Source: DoRothEA, low-confidence levels D and E
Confidence scale: A (highest, curated) to E (lowest, predicted from motifs or co-expression)

Confidence E, positive mode of regulation (219):
ABHD18, ABL2, ACAP2, AGO3, AKAP10, ALG10B, ALG11, ALS2, AMMECR1L, ANAPC4, ANGEL2, ANKFY1, ANKRD26, AQR, ATG2B, AVL9, BCLAF3, BDP1, BLZF1, BOD1L1, CASP8AP2, CCDC14, CCDC82, CCNT2, CDK13,
CEP120, CHD8, CHD9, CHM, CNOT10, CNOT6, CNTRL, COMMD2, CUL5, CYB5R5, DCAF16, DCLRE1C, DEPDC5, DNAJB14, DNAJC10, DPY19L3, EDRF1, ELMOD2, ERCC6L2, ERVK3-1, EXOC1, EXOSC9, FAM120B, FANCM, FBXO38,
FBXW2, FKTN, FRS2, FUS, G2E3, GIT2, GON4L, GOSR1, GPALPP1, GPATCH1, GPATCH8, GTF2H2C, GTF3C3, GTPBP10, HAUS6, IPO8, IRAK4, KCTD9, KDM5A, KIAA0586, KLHL28, KRIT1, LMLN, LTN1, MAGOHB,
MAPKAPK5, MCM3AP, MCM9, MDM4, MEAK7, MED23, MGA, MIGA1, MMS22L, MON2, MTBP, MTPAP, MTX3, NBPF12, NCBP3, NFAT5, NFATC2IP, NPAT, NR2C2, NRDE2, NSUN3, NUP107, NUP133, NUP155, NUP160,
NVL, ODF2L, PARP11, PCNX1, PCNX4, PDCD6IP, PEX26, PHIP, PIGB, PIK3C3, PIKFYVE, PMS2, POLD3, POLK, PPIP5K2, PPWD1, PRKAA1, PRR14L, PSME3IP1, PUS7L, RAD17, RAD50, RALGAPB, RASA1, RBM26,
RC3H1, RELCH, RFC5, RFWD3, RPAP2, RPGRIP1L, RTTN, SAAL1, SCAF11, SCAF8, SENP7, SETDB1, SFT2D2, SIKE1, SLC24A1, SLF1, SLF2, SMARCAD1, SPDYE5, SULT1B1, SYNJ1, TAF1, TAF2, TASOR, TBP,
TIRAP, TMED8, TMEM161B, TMEM212, TMEM67, TMX3, TNKS, TNRC6B, TOP3A, TOPBP1, TPP2, TPR, TRAPPC11, TRPM7, TUBGCP3, TYW5, U2SURP, UBE4A, UHRF2, VPS13B, VPS13C, WASHC4, WDR11, WDR19, WDR35,
YTHDC2, ZBTB37, ZCCHC4, ZDHHC17, ZDHHC6, ZMYM4, ZNF136, ZNF197, ZNF264, ZNF268, ZNF33A, ZNF347, ZNF37A, ZNF397, ZNF417, ZNF43, ZNF430, ZNF431, ZNF440, ZNF45, ZNF507, ZNF518A, ZNF525, ZNF527, ZNF528,
ZNF549, ZNF587, ZNF600, ZNF620, ZNF641, ZNF655, ZNF701, ZNF708, ZNF736, ZNF75A, ZNF75D, ZNF765, ZNF799, ZNF808, ZNF829, ZNF841, ZSCAN12, ZSCAN29, ZSCAN32
